Cysteic Acid
Homo sapiens, DSigDB

Evidence: text mining of abstracts

Genes named with it (1):
- NPHS1 (NPHS1 adhesion molecule, nephrin): PMID 21538696, 21876281, 21377428, 20654682, 24602818, 20687145
